Disease: Crohn's disease
Species: Mus musculus
Database: Alliance of Genome Resources disease annotations
Description: An intestinal disease that involves inflammation located in intestine.
Identifier: DOID:8778
Synonyms: Crohn's disease of colon; Crohn's disease of large bowel; Crohn's enteritis; Crohn disease; Crohns disease; granulomatous colitis
Parent terms: is a inflammatory bowel disease
Child terms with annotated genes: ileitis (8)
Evidence codes: IEA electronic annotation; TAS traceable author statement

Associated genes (86):
- Abcb1a (ATP-binding cassette, sub-family B member 1A): implicated via orthology, IEA based on ABCB1 (Hsa)
- Abcb1b (ATP-binding cassette, sub-family B member 1B): implicated via orthology, IEA based on ABCB1 (Hsa)
- Adipoq (adiponectin, C1Q and collagen domain containing): marker via orthology, IEA based on ADIPOQ (Hsa)
- Akp3 (alkaline phosphatase 3, intestine, not Mn requiring): marker via orthology, IEA based on ALPI (Hsa)
- Alox12 (arachidonate 12-lipoxygenase): marker via orthology, IEA based on ALOX12 (Hsa)
- Alpi (alkaline phosphatase, intestinal): marker via orthology, IEA based on ALPI (Hsa)
- Alppl2 (alkaline phosphatase, placental-like 2): marker via orthology, IEA based on ALPI (Hsa)
- Apln (apelin): marker via orthology, IEA based on APLN (Hsa)
- Apoa4 (apolipoprotein A-IV): marker via orthology, IEA based on APOA4 (Hsa)
- Aqp7 (aquaporin 7): marker via orthology, IEA based on AQP7 (Hsa)
- Bglap (bone gamma carboxyglutamate protein): marker via orthology, IEA based on BGLAP (Hsa)
- Bglap2 (bone gamma-carboxyglutamate protein 2): marker via orthology, IEA based on BGLAP (Hsa)
- Bglap3 (bone gamma-carboxyglutamate protein 3): marker via orthology, IEA based on BGLAP (Hsa)
- Bpi (bactericidal permeablility increasing protein): implicated via orthology, IEA based on BPI (Hsa)
- Cd40 (CD40 antigen): implicated via orthology, IEA based on CD40 (Hsa) | marker via orthology, IEA based on CD40 (Hsa)
- Chrna7 (cholinergic receptor, nicotinic, alpha polypeptide 7): marker via orthology, IEA based on CHRNA7 (Hsa)
- Cldn1 (claudin 1): implicated via orthology, IEA based on CLDN1 (Hsa)
- Col6a3 (collagen, type VI, alpha 3): marker via orthology, IEA based on COL6A3 (Hsa)
- Crp (C-reactive protein, pentraxin-related): marker via orthology, IEA based on CRP (Hsa)
- Cyp3a11 (cytochrome P450, family 3, subfamily a, polypeptide 11): marker via orthology, IEA based on CYP3A5 (Hsa)
- Cyp3a13 (cytochrome P450, family 3, subfamily a, polypeptide 13): marker via orthology, IEA based on CYP3A5 (Hsa)
- Cyp3a16 (cytochrome P450, family 3, subfamily a, polypeptide 16): marker via orthology, IEA based on CYP3A5 (Hsa)
- Cyp3a25 (cytochrome P450, family 3, subfamily a, polypeptide 25): marker via orthology, IEA based on CYP3A5 (Hsa)
- Cyp3a41a (cytochrome P450, family 3, subfamily a, polypeptide 41A): marker via orthology, IEA based on CYP3A5 (Hsa)
- Cyp3a41b (cytochrome P450, family 3, subfamily a, polypeptide 41B): marker via orthology, IEA based on CYP3A5 (Hsa)
- Cyp3a44 (cytochrome P450, family 3, subfamily a, polypeptide 44): marker via orthology, IEA based on CYP3A5 (Hsa)
- Cyp3a59 (cytochrome P450, family 3, subfamily a, polypeptide 59): marker via orthology, IEA based on CYP3A5 (Hsa)
- Duox2 (dual oxidase 2): marker via orthology, IEA based on DUOX2 (Hsa)
- Efs (embryonal Fyn-associated substrate): implicated, TAS (Efs<tm1Kale>) PMID:16314525
- Esr2 (estrogen receptor 2 (beta)): marker via orthology, IEA based on ESR2 (Hsa)
- F13a1 (coagulation factor XIII, A1 subunit): marker via orthology, IEA based on F13A1 (Hsa)
- F2 (coagulation factor II): marker via orthology, IEA based on F2 (Hsa)
- Fcgr2b (Fc receptor, IgG, low affinity IIb): implicated via orthology, IEA based on FCGR2A (Hsa)
- Fcgr3 (Fc receptor, IgG, low affinity III): implicated via orthology, IEA based on FCGR2A (Hsa)
- Fcgr4 (Fc receptor, IgG, low affinity IV): implicated via orthology, IEA based on FCGR3A (Hsa)
- Fga (fibrinogen alpha chain): marker via orthology, IEA based on FGA (Hsa)
- Fgf7 (fibroblast growth factor 7): marker via orthology, IEA based on FGF7 (Hsa)
- Fut2 (fucosyltransferase 2): implicated via orthology, IEA based on FUT2 (Hsa)
- Fut2b (fucosyltransferase 2B): implicated via orthology, IEA based on FUT2 (Hsa)
- Gc (vitamin D binding protein): implicated via orthology, IEA based on GC (Hsa)
- Gpx1 (glutathione peroxidase 1): marker via orthology, IEA based on GPX1 (Hsa)
- Gstm1 (glutathione S-transferase, mu 1): implicated via orthology, IEA based on GSTM1 (Hsa)
- Gstm2 (glutathione S-transferase, mu 2): implicated via orthology, IEA based on GSTM1 (Hsa)
- Gstm3 (glutathione S-transferase, mu 3): implicated via orthology, IEA based on GSTM1 (Hsa)
- Gstm6 (glutathione S-transferase, mu 6): implicated via orthology, IEA based on GSTM1 (Hsa)
- Gstt1 (glutathione S-transferase, theta 1): implicated via orthology, IEA based on GSTT1 (Hsa)
- H2-Ab1 (histocompatibility 2, class II antigen A, beta 1): implicated via orthology, IEA based on HLA-DQB1 (Hsa)
- Hfe (homeostatic iron regulator): implicated via orthology, IEA based on HFE (Hsa)
- Icam1 (intercellular adhesion molecule 1): implicated via orthology, IEA based on ICAM1 (Hsa)
- Ifng (interferon gamma): marker via orthology, IEA based on IFNG (Hsa)
- Il10 (interleukin 10): implicated via orthology, IEA based on IL10 (Hsa)
- Il21r (interleukin 21 receptor): implicated via orthology, IEA based on IL21R (Hsa)
- Il23r (interleukin 23 receptor): implicated via orthology, IEA based on IL23R (Hsa)
- Il6 (interleukin 6): implicated via orthology, IEA based on IL6 (Hsa)
- Jak2 (Janus kinase 2): implicated via orthology, IEA based on JAK2 (Hsa)
- Kdr (kinase insert domain protein receptor): marker via orthology, IEA based on KDR (Hsa)
- Lrrk2 (leucine-rich repeat kinase 2): implicated via orthology, IEA based on LRRK2 (Hsa)
- Madcam1 (mucosal vascular addressin cell adhesion molecule 1): implicated via orthology, IEA based on Madcam1 (Rno)
- Mbl2 (mannose-binding lectin (protein C) 2): implicated via orthology, IEA based on MBL2 (Hsa)
- Mir155 (microRNA 155): marker via orthology, IEA based on MIR155 (Hsa)
- Mki67 (antigen identified by monoclonal antibody Ki 67): implicated via orthology, IEA based on MKI67 (Hsa)
- Nod2 (nucleotide-binding oligomerization domain containing 2): implicated via orthology, IEA based on NOD2 (Hsa)
- Ocln (occludin): implicated via orthology, IEA based on OCLN (Hsa)
- Pbrm1 (polybromo 1): marker via orthology, IEA based on PBRM1 (Hsa)
- Pgf (placental growth factor): marker via orthology, IEA based on PGF (Hsa)
- Pikfyve (phosphoinositide kinase, FYVE type zinc finger containing): implicated, TAS (Pikfyve<tm2.1Tssk>) PMID:23322734
- Plaur (plasminogen activator, urokinase receptor): marker via orthology, IEA based on PLAUR (Hsa)
- Pon1 (paraoxonase 1): marker via orthology, IEA based on PON1 (Hsa)
- Pon3 (paraoxonase 3): marker via orthology, IEA based on PON3 (Hsa)
- Prf1 (perforin 1 (pore forming protein)): implicated via orthology, IEA based on PRF1 (Hsa)
- Ptgs2 (prostaglandin-endoperoxide synthase 2): marker via orthology, IEA based on Ptgs2 (Rno)
- Ptpn22 (protein tyrosine phosphatase, non-receptor type 22 (lymphoid)): implicated via orthology, IEA based on PTPN22 (Hsa)
- Scnn1a (sodium channel, nonvoltage-gated 1 alpha): marker via orthology, IEA based on Scnn1a (Rno)
- Scnn1b (sodium channel, nonvoltage-gated 1 beta): marker via orthology, IEA based on Scnn1b (Rno)
- Sell (selectin, lymphocyte): implicated via orthology, IEA based on SELL (Hsa)
- Slc11a1 (solute carrier family 11 (proton-coupled divalent metal ion transporters), member 1): implicated via orthology, IEA based on SLC11A1 (Hsa)
- Slc22a21 (solute carrier family 22 (organic cation transporter), member 21): implicated via orthology, IEA based on SLC22A5 (Hsa)
- Slc22a5 (solute carrier family 22 (organic cation transporter), member 5): implicated via orthology, IEA based on SLC22A5 (Hsa)
- Stat3 (signal transducer and activator of transcription 3): implicated via orthology, IEA based on STAT3 (Hsa)
- Thbd (thrombomodulin): marker via orthology, IEA based on THBD (Hsa)
- Tnf (tumor necrosis factor): marker via orthology, IEA based on Tnf (Rno) | implicated via orthology, IEA based on TNF (Hsa)
- Tnfrsf1a (tumor necrosis factor receptor superfamily, member 1a): marker via orthology, IEA based on Tnfrsf1a (Rno)
- Tnfrsf1b (tumor necrosis factor receptor superfamily, member 1b): marker via orthology, IEA based on Tnfrsf1b (Rno)
- Ugt1a1 (UDP glucuronosyltransferase 1 family, polypeptide A1): implicated via orthology, IEA based on UGT1A1 (Hsa)
- Vegfa (vascular endothelial growth factor A): marker via orthology, IEA based on VEGFA (Hsa)
- Vipr1 (vasoactive intestinal peptide receptor 1): marker via orthology, IEA based on VIPR1 (Hsa)

Further genes annotated to more specific terms (8):
Il17a, Serpina1a, Serpina1b, Serpina1c, Serpina1d, Serpina1e, Tlr2, Tlr4
